microRNA set: histone binding
Species: Mus musculus
Database: miEAA, miRPathDB GO Molecular function mature

microRNAs (3):
mmu-miR-1a-3p, mmu-miR-206-3p, mmu-miR-222-3p
